Gene set: Sporadic Burkitt'S Lymphoma
Species: Homo sapiens
Database: Harmonizome dataset DisGeNET Gene-Disease Associations
Link: https://www.disgenet.org/browser/0/1/0/C1336077
Set type: disease
Association: gene-disease associations curated from genetic association studies
Measurement: genetic association by data aggregation from genome-wide association and other genetic association studies

Genes (17):
- LAIR1 (leukocyte associated immunoglobulin like receptor 1)
- LOC102724971 (putative V-set and immunoglobulin domain-containing-like protein IGHV4OR15-8)
- MDM2 (MDM2 proto-oncogene)
- E2F4 (E2F transcription factor 4)
- ID3 (inhibitor of DNA binding 3)
- TCF3 (transcription factor 3)
- LOC105379528
- ITGAL (integrin subunit alpha L)
- E2F1 (E2F transcription factor 1)
- LOC102723407 (immunoglobulin heavy variable 4-38-2-like)
- MYC (MYC proto-oncogene, bHLH transcription factor)
- ITGB2 (integrin subunit beta 2)
- BCL6 (BCL6 transcription repressor)
- CDKN2A (cyclin dependent kinase inhibitor 2A)
- NQO1 (NAD(P)H quinone dehydrogenase 1)
- ARID1A (AT-rich interaction domain 1A)
- TP53 (tumor protein p53)
